Kinase: EPHB3 (EPH receptor B3)
Species: Homo sapiens
Database: KEA3, PhosphoSitePlus 2021 library
Content: substrates from PhosphoSitePlus

Substrates (1):
EPHB3
